# autosomal recessive limb-girdle muscular dystrophy type 2J

Organism: Danio rerio
Source: Alliance of Genome Resources disease annotations
Evidence codes: IEA electronic annotation

An autosomal recessive limb-girdle muscular dystrophy that has material basis in homozygous mutation in the titin gene (TTN).

Associated genes (2):
- ttn.2 (titin, tandem duplicate 2): implicated via orthology, IEA based on TTN (Hsa), Ttn (Mmu)
- ttn.1 (titin, tandem duplicate 1): implicated via orthology, IEA based on TTN (Hsa), Ttn (Mmu)

Identifier: DOID:0110283
Synonyms: LGMD2J; LGMDR10; muscular dystrophy, limb-girdle, autosomal recessive 10; muscular dystrophy, limb-girdle, type 2J
Parent terms: is a autosomal recessive limb-girdle muscular dystrophy
